Organism: Homo sapiens
Source: Enrichr library Cancer Cell Line Encyclopedia
Set type: genes highly expressed in a cancer cell line relative to other lines
Resource: https://portals.broadinstitute.org/ccle/home

Genes (163):
ABCC9, ACAN, ADGRG4, AGAP2-AS1, AJAP1, ANAPC13, ANGPT2, ARMH4, ASB7, ASTN1, ATOH8, AVPR1A, B4GALNT1, BAALC, BAG4, BGN, BRAT1, BRF2, CAND1, CC2D2A, CCDC102B, CCN4, CDK4, CEP164, CFAP299,
CH25H, CHSY3, CNIH2, CNOT7, CNTROB, COL22A1, COPS3, CTDSP2, CXCL12, DAGLA, DCHS1, DLC1, DNM3OS, DOK5, DRG2, DTX3, DYNC1LI1, EBF2, EBF3, EMILIN2, ENPP1, ENTREP2, ERI1, FAM89B, FGF5,
FIBIN, FLCN, FOXC2, GABRQ, GALNT16, GNA12, GNA14, HAS2, HMGA2, HS3ST3A1, HS3ST3B1, HS3ST6, HSPB2, HSPB6, HSPB7, HTR1F, HTR2A, IMMT, INTS10, ITGA10, KCMF1, KCNA1, KCNF1, KCNK3, KRABD1,
KRTAP1-5, LAMA2, LDB2, LEMD3, LLPH, LOC100192378, LOC100287015, LOC100506974, LOC100507226, LOC100507257, LOC728024, LOC90784, LRATD1, LRRC15, LRRC32, LSM1, LYSMD4, MAB21L2, MAD1L1, MCPH1, MED9, MEF2A, MGC12916, MLLT1, MON2,
MPRIP, MRM2, MSRA, MTMR9, MYOZ2, NCOR1, NDEL1, NDP, NEIL2, NFASC, NOX4, NSD3, OLFML2B, OS9, PAMR1, PANX3, PCM1, PEMT, PGF, PINX1, PLXDC1, PRDM8, PRRX1, PTGER2, RIMS1,
RNF214, RXYLT1, SAXO6, SERPINB7, SGCD, SHISAL1, SLC26A10P, SLIT2, SLITRK4, SNORD114-3, SUSD5, SYNDIG1, SYT6, TARS3, TATDN2, TDO2, TG, TM2D3, TMEFF2, TMEM108, TMEM131, TMEM132B, TNKS, TSFM, TTC23,
TUBGCP2, USP39, VPS37A, VSTM4, WIF1, WIZ, WRAP53, ZFPM2, ZNF286A, ZNF287, ZNF479, ZNF624, ZSWIM7

Gene set: G292CLONEA141B1 BONE
